Organism: Homo sapiens
Source: Enrichr library Jensen COMPARTMENTS
Set type: proteins located in a subcellular compartment
Resource: http://compartments.jensenlab.org/

Genes (11):
CRNKL1, ISY1, ISY1-RAB43, PLRG1, BCAS2, PRPF19, HSPA8, XAB2, SYF2, RBM22, CTNNBL1

Gene set: Prp19 complex
